Cell type: B cells, Liver
Species: Homo sapiens
Database: singleCellBase
Subtypes: B_c1; B_c2; B_c3; B_c4; B_c5
Papers: Single-cell analysis reveals cancer stem cell heterogeneity in hepatocellular carcinoma | Chronic Liver Disease in Humans Causes Expansion and Differentiation of Liver Lymphatic Endothelial cellss | Tumor Cell Biodiversity Drives Microenvironmental Reprogramming in Liver Cancer | Tracking the important role of JUNB in hepatocellular carcinoma by single-cell sequencing analysis | Host-Viral Infection Maps Reveal Signatures of Severe COVID-19 Patients
Tissue: Liver

Markers, PMID 29315726 (1):
- CD79A (CD79a molecule)

Markers, PMID 31156626 (1):
CD19

Markers, PMID 31588021 (4):
- CD79A (CD79a molecule)
- FCRL5 (Fc receptor like 5)
- SLAMF7 (SLAM family member 7)
- BLNK (B cell linker)

Markers, PMID 31966074 (10):
- CD79A (CD79a molecule)
- DERL3 (derlin 3)
- FKBP11 (FKBP prolyl isomerase 11)
- HERPUD1 (homocysteine inducible ER protein with ubiquitin like domain 1)
- IGLL5 (immunoglobulin lambda like polypeptide 5)
- ITM2C (integral membrane protein 2C)
- JCHAIN (joining chain of multimeric IgA and IgM)
- MZB1 (marginal zone B and B1 cell specific protein)
- SSR4 (signal sequence receptor subunit 4)
- XBP1 (X-box binding protein 1)

Markers, PMID 32479746 (1):
- MS4A1 (membrane spanning 4-domains A1)

Markers, PMID 32505533 (2):
MS4A1, CD79A

Markers, PMID 32976798 (2):
- CD79A (CD79a molecule)
- MZB1 (marginal zone B and B1 cell specific protein)

Markers, PMID 33298893 (2):
AIM2, GPR183

Markers, PMID 33298893 (3):
- IGHD (immunoglobulin heavy constant delta)
- IL4R (interleukin 4 receptor)
- TCL1A (TCL1 family AKT coactivator A)

Markers, PMID 33298893 (3):
- CD38 (CD38 molecule)
- MZB1 (marginal zone B and B1 cell specific protein)
- XBP1 (X-box binding protein 1)

Markers, PMID 33298893 (3):
- APOA1 (apolipoprotein A1)
- APOA2 (apolipoprotein A2)
- APOC1 (apolipoprotein C1)

Markers, PMID 33298893 (3):
TNFRSF1B FGR SLC11A1

Markers, PMID 33357445 (2):
- CD79A (CD79a molecule)
- MS4A1 (membrane spanning 4-domains A1)
